# dilated cardiomyopathy 1LL

Organism: Homo sapiens
Source: Rat Genome Database disease ontology annotations
Evidence codes: IAGP association of genotype and phenotype

A dilated cardiomyopathy that has material basis in heterozygous mutation in the PRDM16 gene on chromosome 1p36.

Genes annotated directly (1):
- PRDM16 (PR/SET domain 16): IAGP from ClinVar; IAGP from OMIM; IAGP from ClinVar PMID:16199547; 6 more

Identifier: DOID:0081157
Synonyms: CMD1LL; PRDM16-RELATED CONDITION; PRDM16-RELATED CONGENITAL HEART DISEASE
Parent terms: is a autosomal dominant disease; is a Dilated Cardiomyopathy with Left Ventricular Noncompaction
